Organism: Caenorhabditis elegans
Source: WormBase phenotype annotations
Further genes annotated only to more specific terms: 1290

Genes whose perturbation gives this phenotype (29):
- pro-1 (Pre-rRNA-processing protein pro-1): (RNAi) WBPaper00006484
- let-545: (allele) WBPaper00002829
- spk-1 (Serine/threonine-protein kinase spk-1): (RNAi) WBPaper00004476
- rnr-2 (Ribonucleoside-diphosphate reductase small chain): (RNAi) WBPaper00033122
- C06H2.7 (F-box domain-containing protein): (allele) WBPaper00036214
- kcc-2 (K+/Cl-Cotransporter): (allele) WBPaper00035082
- let-367: (allele) WBPaper00002829
- let-513: (allele) WBPaper00002829
- folt-1 (Folate transporter 1): (allele) WBPaper00036214
- puf-5 (Pumilio domain-containing protein 5): (RNAi) WBPaper00004886
- cyb-3 (G2/mitotic-specific cyclin-B3): (RNAi) WBPaper00033122
- let-610: (allele) WBPaper00002829
- emb-27 (Cell division cycle protein 16 homolog): (allele) WB:WBVar00145381
- phb-1 (Mitochondrial prohibitin complex protein 1): (allele) WBPaper00035277
- nath-10 (RNA cytidine acetyltransferase): (allele) WBPaper00002829
- emb-30 (Abnormal embryogenesis protein 30): (allele) WB:WBVar00145384
- bli-4 (Endoprotease bli-4): (allele) WBPaper00002829
- gld-2 (Poly(A) RNA polymerase gld-2;polynucleotide adenylyltransferase): (allele) WBPaper00002829
- tbb-2 (Tubulin beta-2 chain): (RNAi) WBPaper00033122
- drh-3 (Helicase ATP-binding domain-containing protein): (RNAi) WBPaper00027057
- ints-1 (Integrator complex subunit 1 RPB2-binding domain-containing protein): (allele) WBPaper00002829
- let-544: (allele) WBPaper00002829
- puf-7 (Pumilio domain-containing protein 7): (RNAi) WBPaper00004886
- puf-6 (Pumilio domain-containing protein 6): (RNAi) WBPaper00004886
- mdt-18 (Mediator of RNA polymerase II transcription subunit 18): (allele) WBPaper00002829
- ima-3 (Importin subunit alpha-3): (RNAi) WBPaper00004711
- gon-4 (GON-4-like protein): (allele) WB:WBVar00144879
- prg-1 (Piwi-like protein 1): (allele) WBPaper00031961
- let-355 (RNA helicase): (allele) WBPaper00002829

Phenotype: gametogenesis variant
Any variation in the processes that govern the generation and maintenance of gametes compared to control.
Identifier: WBPhenotype:0000774
Parent terms: is a cell development variant; is a reproductive system development variant
Child terms with annotated genes: germ cell development variant (1249); germ cell differentiation variant (864)
